Organism: Homo sapiens
Source: miEAA, GO Annotations indirect mature

microRNAs (20):
hsa-let-7a-5p, hsa-let-7b-5p, hsa-miR-100-5p, hsa-miR-16-5p, hsa-miR-193a-5p, hsa-miR-196b-5p, hsa-miR-197-3p, hsa-miR-222-3p, hsa-miR-331-3p, hsa-miR-412-3p, hsa-miR-424-5p, hsa-miR-493-3p, hsa-miR-615-3p, hsa-miR-652-3p, hsa-miR-6740-5p, hsa-miR-6758-3p, hsa-miR-892c-5p, hsa-miR-92a-3p, hsa-miR-92b-3p, hsa-miR-96-5p

microRNA set: isoleucine-tRNA ligase activity (GO:0004822)
